# PMC4001531 F4

Organism: Homo sapiens
Source: Enrichr library PFOCR Pathways 2023
Set type: genes read from a pathway figure of a published paper
Resource: https://pfocr.wikipathways.org/

Genes (20):
STAT3, IFIT1, IRF9, PSMB8, BAX, IRF1, JAK1, JAK2, STAT1, BRAF, TYK2, FYN, IFIT3, IFIT1BL1, STAT2, IFIT1BL2, GRK4, IFIT3B, GRK2, GRP

Study: PMC4001531
